platelet alpha granule membrane
Homo sapiens, miEAA, miRPathDB GO Cellular component mature

microRNAs (2):
- hsa-miR-152-3p
- hsa-miR-155-5p
